Gene list: positive regulation of neuron differentiation (GO:0045666)
Species: Drosophila melanogaster
Database: FlyEnrichr library GO Biological Process GeneRIF
Set type: genes linked to the term through PubMed papers that mention both

Genes (14):
3772492, B-H1, B-H2, BEAF-32, ey, gcm, hiw, kon, Nlg4, Pc, sens, svp, tkv, trx
